Organism: Rattus norvegicus
Source: Alliance of Genome Resources disease annotations
Evidence codes: IEA electronic annotation

Associated genes (1):
- Gp6 (glycoprotein 6): implicated via orthology, IEA based on GP6 (Hsa)

Disease: platelet-type bleeding disorder 11
A blood platelet disease characterized by autosomal recessive inheritance of mild to moderate bleeding and defective platelet activation and aggregation in response to collagen that has material basis in compound heterozygous mutation in the GP6 gene on chromosome 19q13.
Identifier: DOID:0111057
Synonyms: BDPLT11; GLYCOPROTEIN VI DEFICIENCY; GP6-related condition; GP VI deficiency
Parent terms: is a autosomal recessive disease; is a blood platelet disease; is a Inherited Blood Coagulation Disease; is a Hemorrhage
